Amygdala (part 2 of 2)
Homo sapiens, Enrichr library Jensen TISSUES

Set type: genes or proteins expressed in a tissue or cell type
Resource: http://tissues.jensenlab.org/

Genes, continued:
PIKFYVE, DPYSL2, AIRIM, NETO2, LIPJ, EPAS1, ARL6IP1, RPS14, PEG3, ARMCX2, FLOT2, RAB28, NFKBIA, ZBED1, HDGFL3, AP1S3, OPA1, INTS10, SSR1, CASC3, TSPYL1, PSMD10, VAMP7, RAD23A, BTBD2,
LRRIQ3, SHANK2, LSP1, PRICKLE2, FAM89B, SUCLA2, RPL18A, APEH, OXA1L, CAT, ELOB, RAN, BBX, CELF1, FGFR3, TRIM37, CEBPD, TMEM18, UFL1, RAB3GAP1, GOSR1, SPATA31G1, CTNNA2, YPEL5, TTR,
MRPS18B, WWOX, PEPD, SGCE, DPM3, SNN, CLK2, UBE2Z, ANOS1, NIPAL1, ZNF579, PIGR, MOB1A, TGFBR2, DAZAP2, HSD17B12, ZSCAN18, UPF3A, ELOC, BNIP2, CALCOCO2, ANKRD35, UTP14C, LCMT1, RPL27A,
CDK19, TPRKB, HSDL2, SUGCT, IMP4, INPP5E, PLPPR4, DNASE1, PCBP4, RSPH6A, CA14, HPCAL1, FAM153B, GPR37, ARHGDIB, CCDC157, TM2D1, FBXL2, SRGN, ADAMTS19, TM2D3, FAM8A1, CAPZA1, ADCK2, INPP5A,
VPS4A, PICALM, UBP1, AEBP1, CDRT15, AKR7A2, YPEL1, ZFP36L2, SERPINE2, ZNF302, MRPL14, ADAM10, HSPA12B, NDUFA11, ANKRD11, GGCT, MOG, GRB10, ZBTB9, ERGIC2, FAM184A, EPHB3, KIAA1143, TXNL4A, MAOB,
CD46, AGR3, PLEKHO2, OTUD4, CYP46A1, MFSD2B, LRP1B, MPPED1, CDIPT, PSPH, CCDC91, PSMB5, PDCD6IP, KCNH3, RIPOR2, SPANXD, LAPTM5, RABL6, NCSTN, NRBP2, DHX15, BAALC, UTP18, MPHOSPH8, BCLAF1,
TBC1D22B, HLA-F, NREP, USB1, RNASE1, TXNRD1, ERP29, RAB26, UBE2A, FOS, KIAA1191, RHNO1, AHCYL1, NAV3, SAE1, MYO7B, NDUFA10, HUWE1, FBXO3, SPMIP4, PDCD6, SLC4A4, MRM2, CSAD, SYBU,
CPT1A, TUBG1, FMOD, OXCT1, SMDT1, EIF3D, MAP4, GINS2, NCKIPSD, SLC17A6, MAST3, PSMC4, CNP, CLDN15, BMERB1, PRCP, SART3, NDEL1, ADD2, RBL2, AFF4, CNN3, ZNF207, RNASEH1, SEC31A,
NDUFC1, DMWD, ATP6AP2, AASDHPPT, ZNF331, NSA2, MCOLN1, CCDC90B, CARS1, GTF2A2, TRAPPC11, SATL1, SAMD10, XRCC6, RSPH10B, TMEM258, RPL37, NDUFA6, SZRD1, GCA, SPARCL1, MYL10, KRTAP3-2, COPS7A, SLC1A1,
POTEF, DAD1, POLR2F, NOL3, TXN, LRP10, CAPNS1, PRRG1, KHSRP, YTHDF2, TRIM13, WFS1, ZFAND3, KIF5C, ABLIM1, APEX1, CLTC, TMED9, TLN1, TXNDC17, FBXO7, MRPL52, SDAD1, TSPAN13, SLC7A11,
PPP1R1A, ADGRL3, SPON2, ATAT1, HLA-DMB, SDC2, SDC3, CIAO2A, LBX2, JUNB, LRRCC1, ADAMTSL4, KIF1B, RFTN1, TOR1AIP2, FAM3C, ATPAF1, MAP2K5, C1orf115, CLK3, EPRS1, TF, S100B, TIMM17A, TNS1,
IQGAP3, PRPF6, SSH1, SERPING1, ENTR1, PDAP1, ATP13A3, TMEM176A, DR1, TSGA10, CCDC186, TMEM123, EP400, GUCY1A1, KPNA6, ASPA, SSX2IP, WASHC2A, TRAK1, QKI, PHLDB1, NMNAT2, RGCC, CCT3, STOX1,
WDR55, TPMT, MED13, WDR82, SUCO, PPP2R5A, SMARCA2, PWP1, EIF4A2, SH2B2, RAB14, PJVK, ASAP3, LEMD2, ASPHD1, DHFR, RXRB, BCL2L13, PPP1CB, FKBP1B, MKNK1, TOP1, NDUFS8, PNMA2, PLPPR2,
CRIP1, KIF21A, SNRNP48, YTHDF1, WDR13, GPC5, PRDM11, SGSM2, BIRC2, DENND2B, PRKAR1B, KMT5C, TMTC3, CYP4F2, RAF1, CAPS2, RSL24D1, PALLD, TBL2, TPRG1L, TMEM203, PSMA2, SELENOT, LTAP1, ICE1,
NECAB3, CCT6A, SQSTM1, CCNY, GHITM, FUNDC1, PON2, TSSK3, ATG9A, DCTN2, DDOST, GNA11, PKM, ALAD, CASZ1, WASHC3, PRKRA, SETD1B, GALNTL5, PYM1, MAST2, KDM5C, POLDIP3, ABCC1, RPH3A,
ATOH8, CSTF3, FDX1, RSPH10B2, RCHY1, PPCS, AARS2, ZFAND6, RTKN, AIP, MIB1, DPH1, ZNHIT3, GTPBP4, SMG5, LITAF, DNM1L, SNAPC5, MAGED1, SFXN3, CFAP45, CDK18, TMED5, RMC1, GOLGA3,
SNRNP27, SPATS2L, UROD, BCAN, ANXA7, STOML1, NELL2, ZCCHC12, ZNF444, CHN2, MRPL20, PRPSAP2, LAMP2, KEAP1, DGCR6, HSPA9, EVA1A, TTYH2, ZNF574, ASAH1, MUC3A, LANCL1, ARHGAP33, AP3M2, COMMD3,
RHOBTB3, ARHGAP35, GIMAP7, TALDO1, ROGDI, TMEM263, NACC2, GTF2H5, ARHGAP10, HMGCR, ANXA5, SDCBP, SNX1, SERP2, TFAP4, NHP2, MAP7D1, REV3L, NRN1, TAF11, KCNN4, CMSS1, JOSD1, KDM5D, PSMB3,
NDUFS6, TRIR, H2AZ2, RUSC2, USO1, CIMIP2A, LSM3, MT3, FAM20B, PPID, PCDH8, AK7, RPS25, HSPH1, SPCS2, PDCD10, GLI3, SLC44A1, HDGFL1, SURF1, PLEKHM2, DYNLT3, PIK3C2A, TIRAP, ATP13A1,
SNAP91, RNF208, PPP2R3C, API5, NOP53, ECE1, C12orf76, TCF25, GGH, GSTO1, STX8, WDR1, EGR3, UBE2V2, HSPA5, MRPS15, KIF5B, CSGALNACT1, ADAMTS3, FBXW8, RAB1A, THAP7, CDC123, CLCN3, NSMCE4A,
ZFR, TBL1XR1, DGKD, GET3, GOT2, DSTYK, BSG, RBBP8NL, C8orf33, PAIP2B, ZDHHC16, CTDSP2, IQCJ, FEZ2, YARS1, MLH1, LYSMD2, TMEM214, NT5C2, SLC39A6, RPL14, ZNG1F, DUSP14, NXPH4, RCN1,
RASAL3, MAF, ELP3, ITPKB, MAPK9, CYRIB, CCT8, LPAR1, ZNF212, NDUFS3, FGF13, HNRNPH2, PCDH10, BTBD6, AHCTF1, STXBP1, NAA60, CHD8, CORO7-PAM16, TJP1, RPF2, OXR1, DSTN, PDIA6, CAMKV,
SLCO6A1, CTDNEP1, ARFGEF3, SLC30A8, KCNQ2, BRMS1L, MARCHF4, NFU1, RPL32, BUD31, THBS2, PPP4R3A, MBD4, SGK1, CD302, ZFP36, ISOC1, FNDC3A, FXYD3, SYT13, NDUFA8, PRDX1, ENC1, CSTB, ARMC10,
UBE3A, TMEM14B, FASN, DYNC1LI1, TRIM36, FUT7, NBEAL1, TNFRSF10B, UFC1, GALNT2, MLST8, GABBR1, TOB1, QRICH1, SPATA16, CELF3, OCSTAMP, LARP4, ZNHIT1, PARL, DNTTIP2, SREK1, AP5M1, CALD1, RASGRP1,
ME1, ATP5MJ, SEMA4A, PCNA, B3GALT2, C16orf78, HEG1, SLC39A1, TMEM50B, TMEM243, LDHA, SLC23A2, DMTN, FAIM, RPL24, PPM1K, DNAH3, EIF3I, MRPS33, XRCC1, NICN1, CTNS, FADS1, SECISBP2L, CTNNB1,
FAM222A, MINDY2, GOLM2, MYCBP2, DCP2, ZNF384, CCNL1, AC115618, BACE1, WARS1, RABAC1, WDR83, THOC3, PAK4, TUB, SH3GL1, MAPK10, PTRHD1, BNIP3, CAP2, NPY, FUS, APP, ABCA5, KLHDC10,
PHF20, VPS39, GALC, TRPC1, CIRBP, AGO2, CRY2, METTL14, SERINC1, GLRX2, HS3ST2, TP53I11, RPUSD3, NDST2, MICU1, SPATA20, CTR9, NIT1, CRYM, UBL5, HMOX2, BCL11A, PCGF3, AMPD2, TBC1D9B,
CUL3, MPV17L2, GSTA4, CPN2, GPX1, ABRACL, MIIP, LAMB4, EML2, SON, SLC24A3, SEC24C, ALDH4A1, COPE, PHF24, SH3RF2, GRINA, SEMA4D, PJA1, CCN3, APCDD1, DNMT1, NISCH, PITHD1, NFASC,
UAP1, PARP1, ANKRA2, INPP5F, TAFA5, FAM131B, LRRC61, MBOAT2, PCM1, ARF4, UBE2E1, SULT1C3, CD9, STAU1, GOT1, ACTL6B, BTF3L4, STMN2, MYH14, HSPA4, UNC50, ADAM22, RAP1GAP2, STX7, CERS6,
WWC1, ARHGAP4, PPP1R1B, YIPF2, ADIPOR1, DOCK9, NOMO1, ESPN, ITM2C, PDZD4, H2BW2, GUCA2A, SUPT5H, GABPB2, LIME1, H2BC26, NTRK3, PLS3, LRRC8A, RDX, FBXL3, ENTPD6, SLIT1, TKT, SORBS1,
ZNF624, MAGI2, CDC40, HERC4, ZNRF2, ADGRG1, PSMA3, CCDC85A, EZH1, EFHD2, POLR2J, KIAA0232, CHST2, UBA6, ANAPC2, MBTPS1, RBMX2, SEC13, NFE2L1, HSPA1A, GLUL, GRN, ZBTB20, QARS, MAP3K12,
SCFD1, ADCY3, CAMK2N2, ATP2A2, OCA2, MRFAP1, MAB21L4, ATP8B4, UBR2, RPL30, SPRY2, AGPAT1, TBCB, TXNL1, COPS8, KTN1, AGXT2, JAG2, ATP5MK, KIAA0930, NGLY1, TRIM33, EXOC1, TSC22D4, SDF4,
KDM2A, AHSA2P, MAP1B, DUSP6, CYCS, PRTFDC1, ESCO2, PITPNM1, SNRPB2, CYP2A13, CHD1L, SIDT2, NUPR1, CRTC3, MCUR1, RASGRP4, ZNF607, CDH10, TPT1, GNAS, ZNF219, MRPS26, ZFP69, SUN1, RBP4,
XPO5, TERT, CYFIP2, EXOC3L2, PLXNB3, YBX1, TRIM51, EBAG9, EIF4E, ASAP2, CCNP, BAG3, PDXK, RPL37A, CLASP2, SRP9, COQ5, PDK2, PABPC4, TFPT, YIPF3, TSPYL4, CASD1, ARNT2, SYN1,
SPDYA, MRPL50, BASP1, PRKG1, PFDN5, FAF2, NGRN, TTC14, HNRNPA3, SLC28A1, CALU, RCC1L, SYT17, FAM13B, LTA4H, ATP1B2, UBE2G1, RTN1, NRDC, RIN1, LRRC39, UBR3, SHKBP1, CREB3, CCND2,
PDCL3, ITGB1BP1, PMS1, CYC1, RGS18, FAM120A, PFKM, SNF8, BZW1, SNCA, HS6ST2, PSME1, CTBP1, CEND1, ZBTB4, BCL2L1, ATIC, TMEM115, XRCC5, UBE2E3, ARPC4, TMEM14A, MAOA, CREBL2, RABEPK,
CPNE6, ADNP, VEZF1, PFDN4, RAPGEF3, SRSF6, ZCRB1, MKRN1, PURA, SLC15A3, SCN1A, ARF1, RIGI, CX3CR1, PTP4A2, FN1, TAB2, APOD, MPDZ, ADGRB2, SPART, MAP2K4, TMBIM6, OAZ1, ELAPOR1,
ENGASE, GRM4, SLC10A7, BOK, SSU72, RPL6, MAP4K4, SLC4A1, JMJD1C, GPX3, LMNA, S100A10, PPFIA4, CFDP1, COX7A2, MOCS2, ALDH3A2, MTARC1, SLC20A1, PRDX4, YTHDC1, CARHSP1, ZDHHC6, UBL4A, COA4,
APC, TOGARAM1, UBE2N, DRG2, PSMA4, GANC, APMAP, H1-8, TPI1, PSMD6, SIN3B, RPS8, MED10, ZNF423, STK32C, PCP4, SEL1L, COPZ1, PPP1R10, ACOT1, LENG1, DPP6, DCTN6, RHCE, EIF3M,
SMARCE1, MRPS25, SRRM2, RHOA, TXNIP, MON1A, CHUK, CTSF, GNAO1, PI4KB, AMD1, CHLSN, KIAA1586, SAMM50, HSP90AB1, ATP1A2, HDHD5, WDR6, ATOSA, PPIF, ADAM9, CALN1, PRR13, CNDP2, PSMA7,
HSPA2, GTF3C2, RCOR1, FAM156A, CLASRP, PELP1, RBFOX2, KLF9, COX5B, RRAGA, LAP3, GTF2E2, USP11, CAMK2A, SLC6A8, TOR3A, TAPBP, CCDC47, CAB39, RAB6B, FAM81B, MYBL2, NDUFA7, UBE2K, TSEN34,
FAM174A, TRAK2, MGST1, PSME2, PDZRN3, OTUB1, MAG, TMEM184B, ARHGEF10L, TRAPPC4, DYNC2LI1, SET, FAM174C, F8A1, SAP18, TYROBP, PRODH, COX4I1, DCAF6, KAT2B, MMS19, LMO2, ADCY5, POLR2K, EDEM3,
AKIP1, EGFL8, SSBP1, TMEM43, RTRAF, ACVR2A, RAB11FIP3, DEUP1, CHST15, ARMCX6, VPS13C, CAPRIN2, KCNH6, ITPR1, TM9SF3, PTGR1, COL5A3, NOS1AP, PIGP, COPS5, UCHL1, CLIP2, FAM50A, ATP2C1, GNPTAB,
MSRB1, ANKRD31, RAP1GDS1, PIP4K2B, SEC61B, DNAJB12, SLC38A11, IGFBP6, UGP2, AVL9, PPIG, RPL36AL, HPRT1, SYCN, SRSF5, USP9X, IPO13, RHOB, FMNL2, SRPRA, CNBP, SLC6A17, MISO1, NOL7, PCDH11X,
SLBP, CHD4, PPIH, DNAH17, LYSMD4, TIGD5, CAMK1, STEAP3, CUX1, GIT1, GABBR2, FBXW4, KIF21B, MPHOSPH6, MARS1, ZNF605, TMEM106B, BAHD1, FAM162B, COLGALT2, TNPO1, GPR153, CSE1L, NPPA, TENM1,
LY6E, CIAO2B, RPS4Y1, BICD2, ZNFX1, CSPG5, FAM149A, FAM229B, DSCR4, RERE, MDH2, FABP7, MYLK, ANXA6, ANXA11, FAM53C, NME4, SLC35B1, TMEM230, GGA1, ZBTB1, JAM2, PLEC, NBL1, ENAH,
ARFGEF1, LSAMP, FAH, RETREG3, ANKRD2, LMBRD1, GKAP1, PAAF1, CHCHD7, TCEANC2, SPTLC1, HES1, IDH3B, STARD7, LSM1, KIAA0319L, DPM1, TSLIG3A, ITGA9, EIF3CL, SMN1, POU6F2, JSRP1, PITRM1, HLA-E,
SEC61G, KIFC3, HSF4, DNAI3, CYSTM1, NAALADL2, BAZ2B, BTBD8, POGZ, PIAS1, SNAP25, FXYD7, ANKRD30B, PKD2, ITGA5, ADGRA3, ITIH2, CHID1, ETFA, GAS7, LSM5, ZSCAN22, GARS1, RETREG2, S100A13,
CSGALNACT2, PRDX6, P4HB, PRDM15, TNKS, HIP1R, GRAMD4, NR1D1, KRAS, VPS28, TMEM128, EEF1D, H3-3A, GABRR2, PUM1, GDPD1, NCOA7, RSAD1, RPL18, TEDC1, EPM2AIP1, DDX1, HAMP, LAS1L, PLCXD1,
PEA15, EIF4G3, CREB3L1, LSM12, TFDP2, ATP6AP1, GPX4, TRUB1, UBA52, VPS26A, APRT, CACNB3, HRAS, SCAMP5, MICU2, NRGN, SPAG16, HEY1, RPLP0, RELN, MPC2, SDHC, ADRM1, CSRP2, GABRA5,
USP33, SELENOW, KLF10, ZNF532, SARS1, MND1, EIF2AK4, RPL38, FGFR1, ATP5PB, PCMT1, SPATA2L, IP6K1, ALDH2, PPP1CC, GLRX5, GNB1, GSDME, ZBTB44, EXD2, CDK2AP1, UFD1, LIPE, ENSA, ANKRD17,
LDOC1, UBA1, AEBP2, NDUFB9, NMRK1, RBM7, NCAM1, SUN2, ARPIN, POLB, TTBK1, P4HTM, USP46, ANKRD27, FERD3L, REX1BD, CCT7, FOXO4, RICTOR, PPP6R1, MATN2, TXN2, PPP1R12A, XBP1, CHMP7,
ARL3, CPNE3, SLC30A3, DNM1, ZNF462, MNT, CCDC110, ATP6V1G2, IWS1, NUCB1, MCFD2, DGAT2L6, PDE2A, DMKN, ZNF768, SF3B6, UBE2O, KLHDC3, SULT4A1, MTMR6, SLC39A13, PRKCI, MMUT, SHMT2, CHD5,
OCIAD1, BRD3, RSRC2, DST, RAPGEF2, DKC1, MIS18BP1, NAAA, NDRG2, ARID5B, INO80B, SHISA4, ID2, RHBDD2, ARCN1, CFAP300, SETD9, FXR2, ETFRF1, ACVR1B, DCXR, SSRP1, ARPC3, POLR2E, TMEM163,
IFI35, TAF2, RIMS1, MTDH, MOBP, TSN, NOL4L, MOB4, FMR1, GPM6A, AP3S1, TLCD3B, BMAL1, STAM, HCFC1R1, SNX25, TRIM7, UTP6, SACS, SST, TBC1D5, KIT, FRMD5, RAB3GAP2, EIF2S2,
PPP1R3B, SOX9, ANP32A, SMAD2, RPS13, LRRC8B, MTURN, RPLP1, DUT, DYNC1I2, IQSEC3, PSD3, SLC71A2, ADAR, DDX17, ATG4D, TPD52, ZMYM3, ANKRD36BP1, MXRA8, LPIN1, BLTP2, CD109, ELAVL4, CD6,
IMMP2L, ADD1, MCTS1, NFYC, CDK14, PLP2, SLF1, PSMD2, DVL1, DOCK7, MAP1LC3B2, CTDSP1, AZI2, PIANP, SYNJ2, CALB2, NR4A2, GATAD2B, MEST, CCDC18, MAP4K5, PGAM4, GLT8D1, ECRG4, SMARCA4,
CEP19, EIF4A1, LGI1, PRICKLE1, HADH, TRIAP1, RUSC1, GLUD2, HAX1, ITGB1, LZIC, PANK2, ENO2, PPA1, RBMS3, L1CAM, ALDH7A1, TLN2, NAA50, PTPRN2, LAMP1, ST13, SERBP1, PSMD3, SKP1,
CNIH1, SH2B3, TAF6, SIRT2, ZIM3, SMARCC2, RER1, RGS22, ATOSB, SPG11, SCP2, FADS2, ARHGAP5, HNRNPC, SLC37A3, TMEM130, UBE2C, MPV17, DNAJA3, TNIK, SH3GL2, CHCT1, NDRG3, G3BP2, RPS5,
VDAC1, PPP2R2C, LTN1, PRELID1, YWHAH, CIZ1, GNG5, WDR77, FLNA, RAB3IL1, GPC1, YIPF1, EPS8, IRS2, HGS, HECTD3, TBC1D8B, TMEM245, TLE2, SPCS1, DUSP3, PPP2CB, SIPA1L2, ZMYND11, HERC2,
APOL1, IER5, ATOX1, BRD4, PLCB1, PRMT5, NDUFS4, SLC25A33, RUNDC3A, TARDBP, SETD3, KLHL38, ST18, NES, ADIRF, RASA4, UQCRQ, RABGGTB, MTHFD1, LONP2, ZNF451, RLIG1, SEMA4C, SPOP, MAN1A1,
ZC2HC1A, TECR, C19orf53, CKB, HSD17B11, ACOT7, MDH1, IFI30, MAPRE2, PCNP, CARMIL2, SEC14L1, IGSF8, GNB5, FCHSD2, FRYL, BICRA, ARHGEF1, CTNND2, MRPL40, KCTD3, CKMT1B, NR3C1, MORF4L1, ARHGDIA,
F3, SNRK, MACIR, EIF2B2, ADSL, STAT3, CIMIP2C, CLCC1, DAG1, MBNL1, UTP23, RANBP2, PGRMC1, KDELR2, MRPL57, RTN4, CTNNA1, SGMS1, SF3B1, ZCCHC9, SRM, SESN1, FAHD2B, ADRA2C, TRIM8,
NIPA2, RHOQ, ZNF680, FUZ, PSMA5, FEM1C, ATP6V1G1, MRPL24, CAPZB, MFSD6, KLHL26, GCOM1, AWAT1, NBEA, CDO1, CLINT1, RAP1A, RAB40B, NECAB1, WNK2, GPI, RXRA, DIXDC1, INSM2, PLAAT3,
DHCR24, SEH1L, CFAP410, PHF1, FGD1, COPRS, KBTBD11, TARS3, SYT1, ACADM, MEGF10, PA2G4, GLO1, TMSB4X, KIAA0513, CAMTA2, SLC12A5, DPP9, FAT4, PFKL, RPL22, ZNF706, APOOL, SREBF2, PLSCR4,
LAMP5, USP48, NR2F1, DYNC1I1, LRRC40, RPS4X, SCRN1, NRXN1, MGRN1, CLDND1, AP2B1, CHCHD3, UFM1, ATP6V1C1, RNF144A, VAPB, MMGT1, ACAT1, SLC1A3, PALM, GCC2, MYG1, RPL8, TFRC, PTPRZ1,
NCEH1, SEC23A, CHGB, ANKS1A, RBMXL3, GYG1, ENDOD1, DDX49, MMP24, TMCC2, AKAP11, RTCA, LONP1, PRPSAP1, ZFAND4, CACNG3, ITFG1, SLAIN1, CPT1B, ITM2B, SPG7, LARP1, MRPL12, KAT2A, CDC14B,
ZFAND2B, UBE2D2, LAMC2, YJU2B, NPR1, CD164, XPA, SLC2A1, NTRK2, KIRREL2, ENPP2, DECR2, DFFA, NT5C, CRBN, C6orf62, PIPOX, FAM107B, LAMTOR5, CLDN10, GPRC5B, ETV1, DNAJC25, CPSF7, ANKHD1,
TM9SF4, DCLK1, BCAS2, SYT4, GRPEL2, ID1, UPK3B, MTPN, SGIP1, LHPP, TUBGCP4, NRIP3, ARHGEF6, NDUFS2, NCLN, KCNA6, STX1A, PPM1B, TMEM126B, SNRPA, DZIP3, SCOC, MRPL53, MYO1F, ARK2N,
ZFP64, VSTM2B, ELMO2, BTG2, CHERP, ATP5F1D, KLHL5, THAP12, SNRPB, COTL1, CAMK1G, PACS2, VKORC1, ABAT, FSTL5, TUBA1A, STX10, OAS3, ODC1, WNK4, RPL35, EMC7, GDI2, ARHGEF4, DNMBP,
SSR4, USP43, RANBP9, MRPS11, DHCR7, RPRD1A, ARFGEF2, TUBA4A, NINL, CTSH, LDB2, ANKRD42, METTL9, NPTX2, DUSP22, GNG4, RPL17-C18orf32, PER3, TMEM147, AIG1, GOLGA5, EWSR1, MMD, PNISR, CCT2,
CLEC18C, NLK, PIGK, FEZ1, ST3GAL5, GJA1, SEPHS2, SMAP2, BBS2, HDLBP, SCN3B, POC1B, KANK1, RBIS, LSM4, BCL6, SLC25A14, SPP1, ELMO1, BLTP3B, ZFC3H1, ACSL5, RGS6, PITPNA, NCS1,
TCERG1, DGKE, VGLL4, NUAK1, ADH4, KM-PA-2, PRKCSH, DNAJC24, CDC20, GABARAP, NKAP, A2M, CHN1, PTPRA, TECPR1, MEF2C, DECR1, MATR3, INSIG1, ITGAL, MSH6, FIG4, SHISAL1, SYPL1, CLIP3,
TMEM68, METTL3, CAMKK2, AACS, NKTR, NDUFAF3, MLEC, AMT, DCK, SIPA1L1, PSMD7, SRRM1, NSFL1C, PISD, GRIN1, ACVR1, OTUD6B, UBE2I, SENP6, MMADHC, NLGN4X, RNMT, POLD1, IFT81, ARID1A,
TARBP1, EXOC4, GNG3, TCEAL1, UBA2, IGBP1, CEP15, MCRIP2, ISG15, RSPH1, TADA3, SCYL2, FOXH1, KCTD13, NDUFB11, SLC40A1, CEP20, C1QTNF6, SAR1B, CAPN1, SERTAD1, LRRTM2, SCAF8, CCK, HDAC2,
SUMO1, RPN1, ZNF521, SUMO3, GAREM2, ACTR2, DCTN3, UGGT2, RNF19B, OSBP, FABP5, ARFGAP1, C5orf24, ARHGEF17, CNIH3, RILPL1, APOO, NME7, GALNT17, PRR7, IMMT, CMAS, CSRNP1, MYBPC1, GDI1,
ARL6IP5, KAZN, HNRNPA0, RIPOR3, CSPP1, TM6SF2, SUMF2, TSPAN7, FRG1, PSMG2, CYP26B1, AP3B1, FNBP4, PPP1R11, GNE, SUGP2, NUDT9, ZBTB38, COG1, IFT57, NT5E, ZNF704, OGA, MRPL48, EPHB4,
KCNG4, C1orf52, SCGB1C1, H2AZ1, BEX3, ARF5, PPM1G, HNRNPA2B1, PMP2, SNW1, RPS23, MAPKAPK3, NDUFB8, EEF2, SERF1A, DDX54, OFD1, AGPAT3, KIF3C, NCAN, RPL9, PPIL4, DPP10, MLX, MAPK6,
SAMD9, CHST1, CD99, PTBP2, ZMAT3, PSENEN, MAP7, FAM171A1, NCALD, CSNK1A1, MARF1, AMPH, ARMC1, KCNN2, CETN2, NXPE1, DIRAS2, TOMM7, ARPP19, KPNA2, MCL1, YEATS4, BTNL3, COMP, TMA7,
C1orf216, HP1BP3, VIM, RAMP1, H2AC25, DDHD2, MKKS, MRPL47, MYO18A, B3GAT1, CRTAC1, COX7A2L, EIF2S1, LAMA1, SDHAF4, CYTH1, PFDN2, HMGN1, PKHD1L1, AHCY, FHIT, FOXG1, TAGLN, NAT16, SEC16B,
HNRNPR, UBE2M, CREB3L3, TMEM25, ANAPC11, HECTD4, BAG6, FBXW7, ITGAE, IDH1, FOLR1, TPPP, PRPF38A, SPRED1, RRAGD, DTNBP1, BCR, YWHAE, TMEM109, CEP83, TIGD4, CHMP2B, BMI1, MECP2, HDDC2,
TEX2, C1QA, MSANTD3-TMEFF1, USPL1, EI24, HSD17B4, MRPL3, NAGK, UBAP1, FEM1B, CNOT7, MPC1, TMEM144, EDRF1, TYW5, SLAMF7, PCCB, WDR47, CENPK, HADHB, CORO2B, THAP4, NEIL1, EPB41L1, ZNF512B,
IFITM1, ADAMTSL3, CETN3, TMSB10, NCOA4, ANK3, GALNTL6, CANT1, DUSP1, KLHL23, PKIA, GPS1, SC5D, MBNL2, FOXJ3, SLC29A3, PIWIL4, MRPL35, LPGAT1, KCNS1, NCOR2, LIF, SCAMP3, RAB2A, ECH1,
MT1M, BABAM1, VDAC2, RANGAP1, CLTRN, TMED3, FBXL7, FARP1, SPOCK1, EIF3B, PDHA1, ACBD3, PGM1, C1orf21, SPRY1, PALM2AKAP2, MSMO1, IL17RE, NDST1, PP2D1, ST14, SERINC5, HSPA13, ECPAS, CBX2,
PCDHGC4, SNX32, MAP1LC3B, DNAJC12, ZFYVE16, ERLEC1, TMEM54, RAB6A, ABITRAM, SLC9A7, RNF167, ELAC2, HLTF, STRN4, MTMR9, CPOX, ENOPH1, EFR3A, CLU, NCBP2, ATP11B, CENPB, MTSS2, EEF1E1, NCOA1,
ZNF813, TUBB4A, MMP19, PCDHAC2, TTC3, USP12, C1orf56, SRRT, DNTTIP1, LEMD3, CPTP, MRFAP1L1, ATP5F1B, HIKESHI, SAT1, REEP3, ADORA1, ZNF365, NME1-NME2, BAIAP2, SLC38A2, DDX46, TIGD7, U2AF1, DOCK11,
OMG, PTDSS1, RPL36A, DARS1, KCTD7, BCL7B, CMC4, COX6B1, EAPP, PDHB, DEXI, GMPS, TET3, XPC, NAE1, ASXL2, IARS2, PRRX2, SV2A, TMEM178A, SLC11A2, GAD2, TCEAL7, COX7A1, BECN1,
RHOC, ACOT8, SYP, ANKRD34A, IQSEC2, CCDC25, CNGB3, NAMPTP1, RPS11, SHANK3, S100A5, HECA, FAM32A, SPIN1, GSPT2, LIN28B, RNF44, TFE3, CHORDC1, PTGES3, ZNF511, COMMD7, SLC31A2, AKT1, SEC62,
MCM7, VEGFA, DPY19L1, ZNF230, FUT9, CDAN1, VSTM2L, XPO7, MYO18B, CCNI, UBQLN1, SRSF2, GPSM1, CYB5R5, SUGT1, RIPOR1, CGAS, TRAPPC8, PDXDC1, SF3B5, RHOT1, DLD, CACNA2D3, TIMM8B, KCMF1,
TET2, RFTN2, WDR83OS, FLRT1, SRSF11, MRPL2, INF2, CFAP20, AHSA1, AIMP1, SARAF, RNF187, GRIA2, EIF3G, SCG3, PER2, LRRFIP1, HIF1A, R3HDM2, RMDN3, AKIRIN1, CNPY3, CLNS1A, CA10, HECTD1,
NLRP1, KDM3A, ZNF385B, BEND5, FAM219A, LIN7C, CA2, MT4, WNT10B, AIDA, DERL2, CSNK1G2, ATP5MC3, TCEA2, ATXN2L, ATXN7L3, ARHGEF2, FTH1, MAPRE1, ARHGAP22, PTK2, TINF2, GADD45B, MRPL23, IGSF21,
CIT, MFSD1, GABRA2, KIF23, DCBLD1, PPP2R5B, GGNBP2, EGR1, PPP6R3, NARF, FLYWCH2, OGDH, SLC39A4, NACAD, RNF31, CLNK, CBS, CAGE1, LTBR, IDS, MAN2A2, SGSM3, DMGDH, LYRM9, HMGN4,
MSH5, SCN10A, ADAMTS18, NADK2, UNC80, GNAQ, DNAH6, DMXL1, SPTBN4, SRP19, NDN, SALL1, KCNF1, DNAJC4, OAT, GNAI2, GNA14, RPS19BP1, PTP4A1, TNS2, ATP1A3, SYNE1, H2BC21, NFIC, CCKBR,
ANKRD46, ZC3H4, DENR, TMEM59L, ATXN10, TTI1, GRM5, PLEKHJ1, GBP4, MEPCE, RABGAP1L, ZNF652, SERINC3, ETS2, PRKAR2A, NUDT12, MFAP1, DENND4B, RAB8A, PLTP, PPP2R5E, ALKBH5, RNF114, FBRS, RBM14,
AGTPBP1, FAM53B, ADCY1, ATP2B4, ZNF419, KLK9, CYP51A1, CRIP2, PRICKLE4, ASCL1, VPS51, PSMB2, HNRNPM, MTX2, ZNF670, PPP1R16B, HEXIM1, ATP6V0C, ZMIZ2, NPM1, DDA1, NOVA1, TTC19, THOC2, SOCS3,
RPS15A, DHX36, MBD1, SCAP, G6PD, PAN3, MAP4K3, SPEN, CBX5, USE1, COMMD2, SEC63, PDCL2, MLC1, HSPB1, UBC, RAP1B, NDUFB6, SERP1, NPLOC4, GAR1, PRSS23, EHD4, LPIN2, GATM,
ZNF581, RPL23, PACSIN1, SF3A1, SACK1A, ZMYM4, MAGED2, CMPK1, NLRX1, ELMOD1, REC114, PTPRF, TENT4A, CEACAM19, PNMA8A, ME3, NOAZFP, SNX5, ABHD11, DEGS1, RAB5C, CPAP, MRPS27, SEC14L5, METTL15,
TMEM222, RAD21, PGK1, SCARB2, TSEN15, MTARC2, BRSK1, RBM42, CYB5A, RBFOX1, SLC66A2, MIMS2, FKBP15, OSTM1, LAPTM4A, ATP6V0E2, NRIP1, MRPL18, KL, USP25, MYL12B, SSB, UBL7, TSPAN5, PDS5A,
DOK5, CFAP97D1, DDIT3, PNKD, ZNF28, EIF4EBP1, GLS, GPR27, NTAN1, PDGFC, IFNGR2, ANGEL1, LRRC8D, PSMD13, COPS9, TUSC2, TLE4, HSPB6, SCLT1, CLEC4F, PIP5K1C, PIK3R3, TIMM22, UBXN2B, TNFRSF21,
CSNK2B, RARRES2, DBNDD2, MIPOL1, GLP1R, BBS1, USP34, GABRB1, NELFB, SNAP23, ACLY, ELOVL4, EFNB3, MSRB2, FBL, APBB1, NOM1, NDRG1, TMX1, SALL2, CDC42BPA, ILF3, KHDRBS1, ZNF565, RPS27A,
MAL, PGAP4, SEC11C, LRRTM1, PSMG1, CABP1, FUBP1, CRMP1, MYL6B, RCOR2, AKAP17A, ALDH18A1, DDHD1, MIDN, GABRA1, RALB, PLLP, NDFIP1, ARID4B, PAF1, MRPL33, CLCN4, TBC1D4, OR5T3, NRSN2,
ADIPOR2, CA11, FOXN3, ESYT2, AP2M1, BRWD3, POLR2H, PREPL, TARS1, ADD3, FSCB, CD72, AP3B2, OVOL3, ZFYVE21, SNX10, HNRNPUL1, FAM153A, MAP1S, TPGS2, PRSS54, HMGN3, PLEKHG6, GFAP, NONO,
IFNGR1, COL18A1, PLEKHA5, CDC50A, RAB6C, IL17RA, CHPF2, SENP3, NET1, WIPF2, CRAT, CCER1, CATSPERZ, MPP2, RAB11FIP2, RNPEPL1, FBXO16, NECAP1, SNRPD2, ZBED5, HELQ, C5orf22, NFATC4, MMP25, R3HDM4,
RPS3, LMBR1L, PRPF8, DUS2, RGS5, ZNF629, STAT1, ATF4, TTLL7, SLC35A5, EFEMP1, RGL1, TMT1A, CALR, ZDHHC11, TRIM44, TMEM131, LCN2, STMN4, ERBB3, LRRC59, CCDC73, GET1, CDK10, ERC2,
PBXIP1, COX17, LSM6, PTK2B, GAP43, PRXL2B, TIMM17B, UBE2V1, BRI3, DPP7, CDC42EP1, H2AC21, MAP2K2, ETNPPL, RBM10, TIAM1, UBAC1, RNPEP, FBXO21, DDX3X, DEK, MAP2K3, BTN3A1, CMC2, ARHGEF3,
IRX3, DCPH1, SLK, PRRC2B
